increased gamma-delta t cell number
Mus musculus (genes given as human orthologs), Harmonizome dataset MPO Gene-Phenotype Associations

greater number of immature or mature T cells expressing an gamma-delta T cell receptor complex (Mammalian Phenotype Ontology, MP_0008346)

Link: http://www.informatics.jax.org/searches/Phat.cgi?id=MP:0008346
Set type: phenotype
Association: gene-phenotype associations from phenotyping studies of knockout mice
Measurement: association by various assays depending on phenotype

Genes (17):
XPNPEP1 IL17F PTCRA CXCR2 ADGRB1 FAS LAT ITK IKZF1 BCL11A B2M RHOH IL17RA ID3 IL17A SIT1 CCR9
